Smad3 (SMAD family member 3) (part 4 of 4)
Mus musculus, TFLink, small- and large-scale evidence

Targets, continued:
Sertm1, Sesn1, Sesn2, Sesn3, Sestd1, Set, Setbp1, Setd1a, Setd1b, Setd2, Setd3, Setd5, Setd6, Setd7, Setdb2, Setmar, Setx, Sez6, Sez6l, Sez6l2, Sf1, Sf3a1, Sf3a2, Sf3a3, Sf3b1,
Sf3b2, Sf3b3, Sf3b4, Sf3b6, Sfi1, Sfmbt1, Sfmbt2, Sfn, Sfpq, Sfr1, Sfrp1, Sfrp2, Sfrp4, Sfrp5, Sfswap, Sft2d1, Sft2d2, Sfxn1, Sfxn2, Sfxn3, Sfxn4, Sfxn5, Sgcb, Sgcd, Sgce,
Sgip1, Sgk1, Sgk3, Sgms1, Sgms2, Sgo1, Sgo2, Sgpl1, Sgpp1, Sgsh, Sgsm1, Sgsm2, Sgsm3, Sgta, Sgtb, Sh2b1, Sh2b2, Sh2b3, Sh2d1b1, Sh2d3c, Sh2d4b, Sh2d5, Sh2d6, Sh3bgrl, Sh3bgrl2,
Sh3bgrl3, Sh3bp1, Sh3bp2, Sh3bp4, Sh3bp5, Sh3bp5l, Sh3d19, Sh3gl1, Sh3gl3, Sh3glb1, Sh3glb2, Sh3kbp1, Sh3pxd2a, Sh3pxd2b, Sh3rf1, Sh3rf3, Sh3tc1, Sh3yl1, Shank2, Shank3, Sharpin, Shb, Shc1, Shc2, Shc4,
Shcbp1l, Shd, Shf, Shfl, Shisa2, Shisa3, Shisa4, Shisa5, Shisa6, Shisa7, Shisa9, Shisal2a, Shisal2b, Shkbp1, Shld1, Shld2, Shmt1, Shmt2, Shoc2, Shox2, Shprh, Shq1, Shroom1, Shroom2, Shroom3,
Shroom4, Siae, Siah1a, Siah1b, Siah2, Sidt1, Sidt2, Sigirr, Siglec1, Siglec5, Siglece, Sigmar1, Sik1, Sik2, Sik3, Sike1, Sil1, Simc1, Sin3a, Sin3b, Sinhcaf, Sipa1, Sipa1l1, Sipa1l3, Sir2l1,
Siral2, Sirpa, Sirt1, Sirt2, Sirt3, Sirt4, Sirt6, Sirt7, Siva1, Six1, Six2, Six3, Six4, Six5, Six6, Ska1, Ska2, Ska3, Skap2, Ski, Skic2, Skic3, Skic8, Skil, Skp1,
Skp2, Sla, Slain1, Slain2, Slamf6, Slamf7, Slamf8, Slamf9, Slbp, Slc10a3, Slc10a6, Slc10a7, Slc11a1, Slc11a2, Slc12a2, Slc12a4, Slc12a5, Slc12a6, Slc12a7, Slc12a8, Slc12a9, Slc13a2, Slc13a4, Slc13a5, Slc14a1,
Slc15a1, Slc15a2, Slc15a3, Slc15a4, Slc16a1, Slc16a10, Slc16a12, Slc16a13, Slc16a14, Slc16a3, Slc16a5, Slc16a6, Slc16a8, Slc16a9, Slc17a5, Slc17a6, Slc17a9, Slc18a1, Slc18b1, Slc19a1, Slc19a2, Slc19a3, Slc1a1, Slc1a2, Slc1a3,
Slc1a4, Slc1a5, Slc20a1, Slc20a2, Slc22a14, Slc22a15, Slc22a17, Slc22a21, Slc22a23, Slc22a4, Slc22a5, Slc22a7, Slc23a2, Slc23a3, Slc24a3, Slc24a4, Slc25a1, Slc25a10, Slc25a11, Slc25a12, Slc25a13, Slc25a15, Slc25a16, Slc25a17, Slc25a19,
Slc25a20, Slc25a22, Slc25a23, Slc25a25, Slc25a26, Slc25a27, Slc25a28, Slc25a29, Slc25a3, Slc25a30, Slc25a31, Slc25a32, Slc25a33, Slc25a34, Slc25a35, Slc25a36, Slc25a38, Slc25a39, Slc25a4, Slc25a40, Slc25a42, Slc25a43, Slc25a44, Slc25a45, Slc25a46,
Slc25a5, Slc25a51, Slc25a53, Slc26a10, Slc26a11, Slc26a2, Slc26a5, Slc26a6, Slc26a9, Slc27a1, Slc27a2, Slc27a3, Slc27a4, Slc27a6, Slc28a2, Slc29a1, Slc29a2, Slc29a3, Slc29a4, Slc2a1, Slc2a13, Slc2a3, Slc2a5, Slc2a6, Slc2a8,
Slc2a9, Slc30a1, Slc30a10, Slc30a2, Slc30a3, Slc30a4, Slc30a5, Slc30a6, Slc30a7, Slc30a9, Slc31a1, Slc31a2, Slc33a1, Slc33a2, Slc34a2, Slc35a1, Slc35a2, Slc35a3, Slc35a4, Slc35a5, Slc35b1, Slc35b2, Slc35b3, Slc35b4, Slc35c1,
Slc35d1, Slc35d2, Slc35d3, Slc35e1, Slc35e2, Slc35e3, Slc35f1, Slc35f2, Slc35f4, Slc35f5, Slc35f6, Slc35g1, Slc35h1, Slc36a1, Slc36a2, Slc36a4, Slc37a1, Slc37a2, Slc37a3, Slc37a4, Slc38a1, Slc38a10, Slc38a12, Slc38a2, Slc38a3,
Slc38a6, Slc38a7, Slc38a9, Slc39a1, Slc39a10, Slc39a11, Slc39a12, Slc39a13, Slc39a14, Slc39a3, Slc39a4, Slc39a5, Slc39a6, Slc39a7, Slc39a8, Slc39a9, Slc3a1, Slc3a2, Slc40a1, Slc41a1, Slc41a2, Slc41a3, Slc43a1, Slc43a2, Slc43a3,
Slc44a1, Slc44a2, Slc44a3, Slc44a4, Slc44a5, Slc45a3, Slc45a4, Slc46a1, Slc46a3, Slc48a1, Slc49a3, Slc49a4, Slc4a11, Slc4a1ap, Slc4a2, Slc4a3, Slc4a4, Slc4a5, Slc4a7, Slc4a8, Slc50a1, Slc52a2, Slc52a3, Slc5a11, Slc5a3,
Slc5a4a, Slc5a6, Slc5a9, Slc60a1, Slc60a2a, Slc60a2b, Slc61a1, Slc66a1, Slc66a2, Slc66a3, Slc67a2, Slc68a1, Slc68a2, Slc6a1, Slc6a15, Slc6a16, Slc6a17, Slc6a19, Slc6a20a, Slc6a21, Slc6a3, Slc6a6, Slc6a8, Slc6a9, Slc71a2,
Slc72a1, Slc75a1, Slc7a1, Slc7a11, Slc7a2, Slc7a3, Slc7a4, Slc7a5, Slc7a6, Slc7a6os, Slc7a7, Slc7a8, Slc8a2, Slc8a3, Slc8b1, Slc9a1, Slc9a2, Slc9a4, Slc9a5, Slc9a6, Slc9a7, Slc9a8, Slc9a9, Slc9d1, Slco1a5,
Slco2a1, Slco2b1, Slco3a1, Slco4a1, Slco4c1, Slco5a1, Slf1, Slf2, Slfn2, Slfn3, Slfn5, Slfn8, Slfnl1, Slirp, Slit1, Slit2, Slit3, Slitrk2, Slitrk3, Slitrk5, Slitrk6, Slk, Slmap, Slpi, Sltm,
Slx1b, Slx4, Slx4ip, Slx9, Smad1, Smad2, Smad3, Smad4, Smad5, Smad6, Smad7, Smad9, Smagp, Smap1, Smap2, Smarca4, Smarca5, Smarcad1, Smarcal1, Smarcb1, Smarcc1, Smarcc2, Smarcd1, Smarcd2, Smarcd3,
Smarce1, Smc1a, Smc1b, Smc2, Smc3, Smc4, Smc5, Smc6, Smchd1, Smcr8, Smdt1, Smg1, Smg5, Smg6, Smg7, Smg8, Smg9, Smim1, Smim10l1, Smim11, Smim12, Smim13, Smim14, Smim15, Smim17,
Smim19, Smim26, Smim29, Smim3, Smim30, Smim33, Smim35, Smim5, Smim7, Smim8, Smn1, Smndc1, Smo, Smoc1, Smoc2, Smok2b, Smox, Smpd1, Smpd2, Smpd3, Smpd4, Smpd5, Smpdl3b, Sms, Smtn,
Smtnl2, Smu1, Smurf1, Smurf2, Smyd2, Smyd3, Smyd4, Smyd5, Snai1, Snai2, Snai3, Snap23, Snap29, Snap47, Snap91, Snapc1, Snapc2, Snapc3, Snapc4, Snapc5, Snapin, Snca, Sncg, Snd1, Sned1,
Snf8, Snhg16, Snip1, Snn, Snrk, Snrnp200, Snrnp25, Snrnp27, Snrnp35, Snrnp40, Snrnp48, Snrnp70, Snrpa, Snrpa1, Snrpb, Snrpb2, Snrpc, Snrpd1, Snrpd2, Snrpd3, Snrpe, Snrpf, Snrpg, Snta1, Sntb1,
Sntb2, Sntg2, Sntn, Snu13, Snupn, Snw1, Snx1, Snx10, Snx11, Snx12, Snx13, Snx14, Snx15, Snx16, Snx17, Snx18, Snx19, Snx2, Snx20, Snx21, Snx22, Snx24, Snx25, Snx27, Snx29,
Snx3, Snx30, Snx32, Snx33, Snx4, Snx5, Snx6, Snx7, Snx8, Snx9, Soat1, Soat2, Sobp, Socs1, Socs2, Socs3, Socs4, Socs5, Socs6, Socs7, Sod1, Sod2, Son, Sorbs1, Sorbs2,
Sorcs1, Sorcs2, Sord, Sorl1, Sort1, Sos1, Sos2, Sowahb, Sowahc, Sox11, Sox12, Sox13, Sox14, Sox18, Sox21, Sox4, Sox6, Sox7, Sox8, Sox9, Sp1, Sp100, Sp2, Sp3, Sp4,
Sp5, Sp7, Sp9, Spa17, Spaca6, Spaca9, Spag1, Spag17, Spag4, Spag5, Spag6, Spag7, Spag8, Spag9, Sparc, Spart, Spast, Spata1, Spata13, Spata17, Spata18, Spata2, Spata21, Spata24, Spata25,
Spata2l, Spata31d1e, Spata31e2, Spata32, Spata33, Spata6, Spata6l, Spata7, Spats2, Spc24, Spc25, Spcs1, Spcs2, Spcs3, Spdl1, Spdya, Spdye4b, Spdye4c, Specc1, Specc1l, Speer4a1, Spef1, Spef1l, Spef2, Speg,
Spesp1, Spg11, Spg21, Spg7, Sphk1, Sphk2, Spi1, Spic, Spice1, Spidr, Spin1, Spin4, Spindoc, Spink10, Spink13, Spint1, Spint2, Spire2, Spmap2l, Spmip7, Spmip8, Spns1, Spns2, Spo11, Spon1,
Spop, Spopl, Spout1, Spp1, Sppl2a, Sppl2b, Sppl3, Spr, Spred1, Spred2, Spred3, Spring1, Sprn, Sprtn, Spry1, Spry2, Spry4, Spryd3, Spryd4, Spryd7, Spsb1, Spsb2, Spsb3, Spsb4, Spta1,
Sptan1, Sptb, Sptbn1, Sptbn4, Sptlc1, Sptlc2, Sptssa, Spty2d1, Sqle, Sqor, Sqstm1, Sra1, Srbd1, Src, Srcap, Srcin1, Srd5a1, Srd5a2, Srd5a3, Srebf1, Srebf2, Srek1ip1, Srf, Srfbp1, Srgap1,
Srgap2, Srgap3, Srgn, Sri, Srl, Srms, Srp14, Srp19, Srp68, Srp72, Srp9, Srpk1, Srpk2, Srpra, Srprb, Srr, Srrd, Srrm1, Srrm2, Srrm3, Srrm4, Srrt, Srsf1, Srsf10, Srsf11,
Srsf2, Srsf3, Srsf4, Srsf5, Srsf6, Srsf7, Srsf9, Srxn1, Ss18, Ss18l1, Ss18l2, Ssb, Ssbp1, Ssbp2, Ssbp3, Ssbp4, Ssc4d, Ssc5d, Ssh1, Ssh2, Ssh3, Ssmem1, Ssna1, Sspn, Sspo,
Ssr1, Ssr2, Ssr3, Ssr4, Ssrp1, Sstr2, Sstr3, Ssu72, Ssx2ip, St13, St14, St3gal2, St3gal3, St3gal4, St3gal5, St3gal6, St6gal1, St6galnac3, St6galnac4, St6galnac6, St7, St7l, St8sia2, St8sia3, St8sia4,
St8sia5, St8sia6, Stab1, Stab2, Stac, Stac2, Stac3, Stag1, Stag2, Stag3, Stam, Stam2, Stambp, Stambpl1, Stap1, Stap2, Stard10, Stard13, Stard3, Stard3nl, Stard4, Stard5, Stard6, Stard7, Stard8,
Stard9, Stat3, Stat5a, Stat5b, Stat6, Stau1, Stau2, Stc1, Stc2, Steap1, Steap2, Steap3, Steap4, Stil, Stim1, Stim2, Stimate, Stip1, Stk10, Stk11, Stk11ip, Stk16, Stk17b, Stk24, Stk25,
Stk3, Stk31, Stk32a, Stk32b, Stk32c, Stk33, Stk35, Stk36, Stk38, Stk38l, Stk39, Stk4, Stk40, Stkld1, Stmn1, Stmn2, Stn1, Stom, Stoml1, Stoml2, Ston1, Ston2, Stox1, Stox2, Stpg1,
Stpg2, Stpg4, Stra6, Stra6l, Stra8, Strada, Stradb, Strap, Strbp, Strc, Strip1, Strip2, Strit1, Strn3, Strn4, Stt3a, Stt3b, Stub1, Stum, Stx11, Stx12, Stx16, Stx17, Stx18, Stx1a,
Stx2, Stx3, Stx4a, Stx5a, Stx6, Stx7, Stx8, Stxbp1, Stxbp2, Stxbp3, Stxbp4, Stxbp5, Stxbp5l, Stxbp6, Styk1, Styx, Styxl1, Styxl2, Sub1, Sucla2, Suclg1, Suclg2, Sucnr1, Suco, Suds3,
Sufu, Sugct, Sugp1, Sugp2, Sugt1, Sulf1, Sulf2, Sult6b1, Sumf1, Sumf2, Sumo1, Sumo2, Sumo3, Sun1, Sun2, Suox, Supt16, Supt20, Supt3, Supt4a, Supt5, Supt6, Supt7l, Supv3l1, Surf1,
Surf2, Surf4, Surf6, Susd1, Susd2, Susd3, Susd4, Susd6, Suv39h1, Suv39h2, Suz12, Sv2a, Sv2c, Svbp, Svep1, Svil, Svip, Svop, Svs5, Swap70, Swi5, Swsap1, Swt1, Syap1, Sybu,
Syce2, Sycp1, Sycp2, Sycp3, Syde1, Syde2, Syf2, Syk, Sympk, Syn1, Syn2, Syn3, Syncrip, Syndig1, Syne1, Syne2, Syne3, Syne4, Syngap1, Syngr1, Syngr2, Syngr4, Synj1, Synj2, Synj2bp,
Synm, Synpo, Synpo2, Synpo2l, Synrg, Syp, Sypl1, Sypl2, Sys1, Syt1, Syt10, Syt11, Syt12, Syt13, Syt14, Syt2, Syt3, Syt5, Syt6, Syt7, Syt8, Syt9, Syvn1, Szrd1, Szt2,
T, Tab1, Tab2, Tab3, Tacc1, Tacc2, Tacc3, Taco1, Tada1, Tada2a, Tada2b, Tada3, Taf1, Taf10, Taf11, Taf12, Taf13, Taf15, Taf1a, Taf1b, Taf1c, Taf1d, Taf3, Taf4, Taf4b,
Taf5, Taf5l, Taf6, Taf6l, Taf7, Taf8, Taf9, Tafa3, Tafa4, Tafa5, Tagap, Tagln, Tagln2, Tagln3, Tal1, Tal2, Taldo1, Tamalin, Tamm41, Tanc1, Tanc2, Tango2, Tango6, Tank, Taok1,
Taok2, Taok3, Tap1, Tapbp, Tapbpl, Tapt1, Tarbp1, Tarbp2, Tardbp, Tarm1, Tars1, Tars2, Tars3, Tas1r1, Tasl2, Tasor, Tasor2, Tasp1, Tatdn1, Tatdn2, Tatdn3, Tax1bp1, Tax1bp3, Taz, Tbc1d1,
Tbc1d10a, Tbc1d10b, Tbc1d12, Tbc1d13, Tbc1d14, Tbc1d15, Tbc1d16, Tbc1d17, Tbc1d19, Tbc1d2, Tbc1d20, Tbc1d22a, Tbc1d22b, Tbc1d23, Tbc1d24, Tbc1d25, Tbc1d2b, Tbc1d31, Tbc1d32, Tbc1d4, Tbc1d5, Tbc1d7, Tbc1d8, Tbc1d8b, Tbc1d9,
Tbc1d9b, Tbca, Tbcb, Tbcc, Tbccd1, Tbcd, Tbce, Tbcel, Tbck, Tbk1, Tbkbp1, Tbl1x, Tbl1xr1, Tbl2, Tbl3, Tbp, Tbpl1, Tbrg1, Tbrg4, Tbx15, Tbx18, Tbx19, Tbx20, Tbx3, Tbx4,
Tbx5, Tbx6, Tbxas1, Tcaf1, Tcaim, Tcam1, Tcea1, Tcea2, Tcea3, Tceal8, Tceal9, Tceanc, Tceanc2, Tcerg1, Tcerg1l, Tcf12, Tcf15, Tcf19, Tcf24, Tcf25, Tcf3, Tcf4, Tcf7, Tcf7l2, Tcfl5,
Tchp, Tcim, Tcirg1, Tcn2, Tcof1, Tcp1, Tcp11l1, Tcp11l2, Tcta, Tcte2, Tctn1, Tctn3, Tdg, Tdh, Tdp1, Tdp2, Tdrd12, Tdrd3, Tdrd5, Tdrd7, Tdrd9, Tdrkh, Tdrp, Tead2, Tead3,
Tec, Tecpr1, Tecpr2, Tecr, Tedc1, Tedc2, Teddm2, Tef, Tefm, Tekt1, Telo2, Ten1, Tenm3, Tenm4, Tent2, Tent4a, Tent4b, Tent5a, Tent5b, Tent5c, Tent5d, Tep1, Tepsin, Terb1, Terb2,
Terf1, Terf2, Terf2ip, Tes, Tesk1, Tesk2, Tesmin, Tet1, Tet2, Tet3, Tex10, Tex12, Tex14, Tex15, Tex19.1, Tex2, Tex21, Tex22, Tex26, Tex261, Tex264, Tex29, Tex30, Tex44, Tex50,
Tex52, Tex9, Tfam, Tfap2c, Tfap4, Tfb1m, Tfb2m, Tfcp2, Tfcp2l1, Tfdp2, Tfe3, Tfeb, Tfec, Tff2, Tfg, Tfip11, Tfpi, Tfpt, Tfr2, Tfrc, Tgds, Tgfa, Tgfb1, Tgfb1i1, Tgfb2,
Tgfb3, Tgfbi, Tgfbr1, Tgfbr2, Tgfbr3, Tgfbr3l, Tgfbrap1, Tgif1, Tgif2, Tgm1, Tgm2, Tgm3, Tgoln1, Tgs1, Tgtp1, Tgtp2, Tha1, Thada, Thap1, Thap11, Thap12, Thap2, Thap3, Thap4, Thap7,
Thbd, Thbs1, Thbs3, Them4, Them6, Them7, Themis2, Thg1l, Thnsl1, Thnsl2, Thoc1, Thoc2, Thoc2l, Thoc3, Thoc6, Thoc7, Thop1, Thra, Thrap3, Thrb, Thsd1, Thsd4, Thsd7a, Thtpa, Thumpd1,
Thumpd2, Thumpd3, Thyn1, Tia1, Tial1, Tiam1, Tiam2, Ticam1, Ticam2, Ticrr, Tifa, Tigar, Tigd2, Tigd3, Tigd5, Timcc, Timeless, Timm10, Timm10b, Timm13, Timm17a, Timm17b, Timm21, Timm22, Timm23,
Timm29, Timm44, Timm50, Timm8a1, Timm8b, Timm9, Timmdc1, Timp1, Timp3, Timp4, Tinagl1, Tinf2, Tiparp, Tipin, Tiprl, Tirap, Tjap1, Tjp1, Tjp2, Tk1, Tk2, Tkt, Tlcd1, Tlcd2, Tlcd3a,
Tlcd5, Tle1, Tle2, Tle3, Tle4, Tle5, Tle6, Tlk1, Tlk2, Tll1, Tll2, Tln1, Tln2, Tlnrd1, Tlr13, Tlr4, Tlr5, Tlr6, Tlr7, Tlr8, Tlr9, Tlx2, Tm2d1, Tm2d2, Tm2d3,
Tm4sf1, Tm4sf19, Tm6sf1, Tm7sf2, Tm7sf3, Tm9sf1, Tm9sf2, Tm9sf3, Tm9sf4, Tma16, Tma7, Tmbim1, Tmbim4, Tmbim6, Tmc3, Tmc4, Tmc5, Tmc6, Tmc7, Tmc8, Tmcc1, Tmcc2, Tmcc3, Tmco1, Tmco4,
Tmco6, Tmed1, Tmed10, Tmed2, Tmed3, Tmed4, Tmed5, Tmed6, Tmed7, Tmed8, Tmed9, Tmeff1, Tmeff2, Tmem100, Tmem101, Tmem102, Tmem106a, Tmem106b, Tmem106c, Tmem107, Tmem108, Tmem109, Tmem11, Tmem115, Tmem116,
Tmem117, Tmem119, Tmem120a, Tmem120b, Tmem123, Tmem125, Tmem126a, Tmem126b, Tmem127, Tmem128, Tmem129, Tmem131, Tmem131l, Tmem132a, Tmem132b, Tmem132c, Tmem132e, Tmem135, Tmem138, Tmem140, Tmem141, Tmem143, Tmem144, Tmem147, Tmem14a,
Tmem14c, Tmem150b, Tmem151a, Tmem154, Tmem156, Tmem158, Tmem160, Tmem161a, Tmem161b, Tmem163, Tmem164, Tmem165, Tmem167, Tmem167b, Tmem168, Tmem169, Tmem170, Tmem170b, Tmem175, Tmem176a, Tmem176b, Tmem177, Tmem178b, Tmem179, Tmem179b,
Tmem18, Tmem182, Tmem183a, Tmem184a, Tmem184b, Tmem184c, Tmem185a, Tmem185b, Tmem186, Tmem19, Tmem191, Tmem192, Tmem196, Tmem198, Tmem198b, Tmem200b, Tmem201, Tmem203, Tmem204, Tmem205, Tmem208, Tmem209, Tmem214, Tmem216, Tmem217,
Tmem217b, Tmem218, Tmem219, Tmem220, Tmem221, Tmem222, Tmem223, Tmem229b, Tmem230, Tmem231, Tmem232, Tmem234, Tmem235, Tmem237, Tmem238, Tmem240, Tmem242, Tmem243, Tmem245, Tmem248, Tmem25, Tmem253, Tmem256, Tmem258, Tmem259,
Tmem260, Tmem263, Tmem265, Tmem266, Tmem267, Tmem268, Tmem269, Tmem270, Tmem273, Tmem275, Tmem33, Tmem35b, Tmem38a, Tmem38b, Tmem39a, Tmem39b, Tmem40, Tmem41a, Tmem41b, Tmem42, Tmem43, Tmem44, Tmem45a, Tmem47, Tmem50a,
Tmem50b, Tmem51, Tmem53, Tmem59, Tmem60, Tmem62, Tmem63a, Tmem63b, Tmem64, Tmem65, Tmem67, Tmem68, Tmem69, Tmem70, Tmem71, Tmem74b, Tmem79, Tmem80, Tmem82, Tmem86a, Tmem87a, Tmem87b, Tmem88, Tmem8b, Tmem9,
Tmem91, Tmem94, Tmem95, Tmem97, Tmem98, Tmem9b, Tmf1, Tmie, Tmod1, Tmod2, Tmod3, Tmod4, Tmpo, Tmppe, Tmprss11d, Tmprss12, Tmprss7, Tmsb10, Tmsb4x, Tmt1a, Tmtc1, Tmtc2, Tmtc3, Tmtc4, Tmub1,
Tmub2, Tmx1, Tmx2, Tmx3, Tmx4, Tnc, Tnf, Tnfaip1, Tnfaip2, Tnfaip3, Tnfaip6, Tnfaip8, Tnfaip8l1, Tnfaip8l2, Tnfrsf12a, Tnfrsf13b, Tnfrsf13c, Tnfrsf17, Tnfrsf18, Tnfrsf1a, Tnfrsf1b, Tnfrsf21, Tnfrsf22, Tnfrsf23, Tnfrsf25,
Tnfrsf26, Tnfrsf8, Tnfrsf9, Tnfsf12, Tnfsf13, Tnfsf13b, Tnfsf14, Tnfsf18, Tnfsf4, Tnfsf8, Tnfsf9, Tnfsfm13, Tnik, Tnip1, Tnip2, Tnip3, Tnk1, Tnk2, Tnks, Tnks2, Tnni1, Tnni2, Tnnt1, Tnnt3, Tnpo1,
Tnpo2, Tnpo3, Tnr, Tnrc18, Tnrc6a, Tnrc6b, Tnrc6c, Tns1, Tns2, Tns3, Tns4, Tob1, Tob2, Toe1, Togaram1, Tollip, Tom1, Tom1l1, Tom1l2, Tomm20, Tomm22, Tomm34, Tomm40, Tomm40l, Tomm5,
Tomm6, Tomm7, Tomm70a, Tomt, Top1, Top1mt, Top2a, Top2b, Top3a, Top3b, Top6bl, Topaz1, Topbp1, Topors, Tor1a, Tor1aip1, Tor1aip2, Tor1b, Tor2a, Tor3a, Tor4a, Tox2, Tox4, Tpbg, Tpbgl,
Tpcn1, Tpcn2, Tpd52, Tpd52l1, Tpd52l2, Tpgs1, Tpgs2, Tph2, Tpi1, Tpk1, Tpm1, Tpm2, Tpm3, Tpm4, Tpmt, Tpp1, Tpp2, Tppp, Tppp3, Tpr, Tpra1, Tprg1l, Tprkb, Tprn, Tpsab1,
Tpsg1, Tpst1, Tpst2, Tpt1, Tpx2, Tra2a, Tra2b, Trabd, Trabd2b, Tradd, Traf1, Traf2, Traf3, Traf3ip2, Traf4, Traf6, Traf7, Trafd1, Traip, Traj32, Traj33, Trak1, Trak2, Tram1, Tram1l1,
Tram2, Trap1, Trappc1, Trappc10, Trappc11, Trappc12, Trappc13, Trappc14, Trappc2, Trappc2b, Trappc2l, Trappc3, Trappc4, Trappc6a, Trappc6b, Trappc8, Trappc9, Trav14-3, Trbv1, Trdmt1, Trem1, Trem2, Trem3, Treml6, Trex1,
Trf, Trh, Trhr, Trhr2, Triap1, Trib1, Trib2, Trib3, Tril, Trim11, Trim13, Trim14, Trim16, Trim17, Trim2, Trim21, Trim23, Trim24, Trim25, Trim26, Trim27, Trim28, Trim3, Trim30a, Trim30b,
Trim32, Trim34a, Trim34b, Trim35, Trim36, Trim37, Trim39, Trim41, Trim44, Trim45, Trim46, Trim47, Trim52, Trim54, Trim56, Trim59, Trim6, Trim63, Trim65, Trim66, Trim68, Trim69, Trim7, Trim71, Trim72,
Trim8, Trim80, Trim9, Trio, Triobp, Trip10, Trip11, Trip12, Trip13, Trip4, Trip6, Triqk, Trir, Trit1, Trmo, Trmt1, Trmt10a, Trmt10b, Trmt10c, Trmt11, Trmt112, Trmt13, Trmt1l, Trmt2a, Trmt44,
Trmt5, Trmt6, Trmt61a, Trmt9b, Trmu, Trnau1ap, Trnp1, Trnt1, Troap, Trp53, Trp53bp1, Trp53bp2, Trp53i11, Trp53i13, Trp53inp1, Trp53inp2, Trp53rka, Trp53rkb, Trpa1, Trpc1, Trpc4ap, Trpc6, Trpc7, Trpm1, Trpm2,
Trpm3, Trpm4, Trpm7, Trpm8, Trps1, Trpt1, Trrap, Trub1, Trub2, Tsacc, Tsc1, Tsc2, Tsc22d1, Tsc22d2, Tsc22d3, Tsc22d4, Tsen15, Tsen2, Tsen34, Tsen54, Tsfm, Tsg101, Tsga10, Tshr, Tshz1,
Tshz2, Tshz3, Tsku, Tsn, Tsnax, Tsnaxip1, Tspan1, Tspan11, Tspan12, Tspan13, Tspan14, Tspan15, Tspan17, Tspan18, Tspan2, Tspan3, Tspan31, Tspan33, Tspan4, Tspan5, Tspan8, Tspan9, Tspo, Tspo2, Tspoap1,
Tspyl1, Tspyl2, Tspyl3, Tspyl4, Tspyl5, Tsr1, Tsr3, Tssc4, Tssk6, Tst, Tstd1, Tstd2, Ttbk2, Ttc1, Ttc13, Ttc14, Ttc16, Ttc17, Ttc19, Ttc21a, Ttc21b, Ttc22, Ttc23, Ttc24, Ttc27,
Ttc28, Ttc29, Ttc3, Ttc32, Ttc33, Ttc34, Ttc38, Ttc39a, Ttc39b, Ttc39c, Ttc39d, Ttc4, Ttc41, Ttc5, Ttc7, Ttc8, Ttc9, Ttc9b, Ttc9c, Ttf1, Ttf2, Tti1, Tti2, Ttk, Ttl,
Ttll1, Ttll11, Ttll12, Ttll13, Ttll3, Ttll4, Ttll5, Ttll7, Ttll8, Ttll9, Ttn, Ttpa, Ttpal, Ttyh1, Ttyh2, Ttyh3, Tuba1a, Tuba1b, Tuba1c, Tuba3a, Tuba4a, Tubb2a, Tubb2b, Tubb3, Tubb4b,
Tubb5, Tubb6, Tubd1, Tube1, Tubg1, Tubg2, Tubgcp2, Tubgcp3, Tubgcp4, Tubgcp5, Tubgcp6, Tufm, Tulp2, Tulp3, Tulp4, Tusc1, Tusc2, Tusc3, Tut1, Tut4, Tut7, Tvp23a, Tvp23b, Twf1, Twf2,
Twist1, Twnk, Twsg1, Txlna, Txlnb, Txlng, Txn1, Txn2, Txndc11, Txndc12, Txndc15, Txndc16, Txndc17, Txndc5, Txndc9, Txnip, Txnl1, Txnl4a, Txnl4b, Txnrd1, Txnrd2, Txnrd3, Tyms, Tyro3, Tyrobp,
Tysnd1, Tyw1, Tyw2, Tyw3, Tyw5, Tzmp1, U2af1, U2af1l4, U2af2, U2surp, Uaca, Uap1, Uap1l1, Uba1, Uba2, Uba3, Uba5, Uba52, Uba6, Uba7, Ubac1, Ubac2, Ubald1, Ubald2, Ubap1,
Ubap2, Ubap2l, Ubash3b, Ubb, Ubc, Ube2a, Ube2b, Ube2c, Ube2d1, Ube2d2a, Ube2d2b, Ube2d3, Ube2e1, Ube2e2, Ube2e3, Ube2f, Ube2g1, Ube2g2, Ube2h, Ube2i, Ube2j1, Ube2j2, Ube2k, Ube2l3, Ube2m,
Ube2n, Ube2o, Ube2q1, Ube2q2, Ube2ql1, Ube2r2, Ube2s, Ube2t, Ube2v1, Ube2v2, Ube2w, Ube2z, Ube3a, Ube3b, Ube3c, Ube3d, Ube4a, Ube4b, Ubfd1, Ubiad1, Ubl3, Ubl4a, Ubl5, Ubl7, Ublcp1,
Ubn1, Ubn2, Ubox5, Ubp1, Ubqln1, Ubqln2, Ubqln4, Ubr1, Ubr2, Ubr3, Ubr4, Ubr5, Ubr7, Ubtd1, Ubtd2, Ubxn1, Ubxn10, Ubxn11, Ubxn2a, Ubxn2b, Ubxn4, Ubxn6, Ubxn7, Ubxn8, Uchl1,
Uchl3, Uchl5, Uck1, Uck2, Uckl1, Ucp2, Uevld, Ufd1, Ufl1, Ufm1, Ufsp1, Ufsp2, Ugcg, Ugdh, Uggt1, Uggt2, Ugp2, Ugt1a2, Ugt1a6a, Ugt8a, Uhmk1, Uhrf1, Uhrf2, Uimc1, Ulbp1,
Ulk1, Ulk2, Ulk3, Ulk4, Umad1, Umps, Unc119, Unc119b, Unc13a, Unc13b, Unc13c, Unc13d, Unc45a, Unc50, Unc5b, Unc5c, Unc5d, Unc79, Unc93b1, Ung, Unk, Unkl, Upf1, Upf2, Upf3a,
Upf3b, Upk1a, Upk3bl, Upp1, Upp2, Uprt, Uqcc1, Uqcc2, Uqcc3, Uqcc4, Uqcc5, Uqcc6, Uqcr10, Uqcr11, Uqcrb, Uqcrc1, Uqcrc2, Uqcrfs1, Uqcrh, Uqcrq, Urb1, Urb2, Urgcp, Uri1, Urm1,
Urod, Uros, Usb1, Use1, Usf1, Usf2, Usf3, Uso1, Usp1, Usp10, Usp11, Usp12, Usp13, Usp14, Usp15, Usp16, Usp18, Usp19, Usp2, Usp20, Usp21, Usp22, Usp24, Usp25, Usp27x,
Usp28, Usp29, Usp3, Usp30, Usp31, Usp32, Usp33, Usp34, Usp35, Usp36, Usp37, Usp38, Usp39, Usp4, Usp40, Usp42, Usp43, Usp45, Usp46, Usp47, Usp48, Usp49, Usp5, Usp53, Usp54,
Usp6nl, Usp8, Usp9x, Uspl1, Ust, Utf1, Utp11, Utp14a, Utp14b, Utp15, Utp18, Utp20, Utp23, Utp25, Utp3, Utp4, Utp6, Uty, Uvrag, Uvssa, Uxs1, Uxt, Vac14, Vamp1, Vamp2,
Vamp3, Vamp4, Vamp5, Vamp8, Vangl1, Vangl2, Vapa, Vapb, Vars1, Vars2, Vash1, Vash2, Vasn, Vasp, Vat1, Vav1, Vav2, Vax2, Vbp1, Vcam1, Vcan, Vcf1, Vcf2, Vcl, Vcp,
Vcpip1, Vcpkmt, Vdac1, Vdac2, Vdac3, Vdr, Vegfa, Vegfb, Vegfd, Vezf1, Vezt, Vgf, Vgll3, Vgll4, Vhl, Vill, Vim, Vipas39, Vipr1, Vipr2, Virma, Vit, Vkorc1, Vkorc1l1, Vldlr,
Vma12, Vma21, Vma22, Vmac, Vmn1r4, Vmp1, Vnn3, Vopp1, Vpreb1a, Vps11, Vps13a, Vps13b, Vps13c, Vps13d, Vps16, Vps18, Vps25, Vps26a, Vps26b, Vps26c, Vps28, Vps29, Vps33a, Vps33b, Vps35,
Vps35l, Vps36, Vps37a, Vps37b, Vps37c, Vps37d, Vps39, Vps41, Vps45, Vps4a, Vps4b, Vps50, Vps51, Vps52, Vps53, Vps54, Vps72, Vps8, Vps9d1, Vrk1, Vrk2, Vrk3, Vrtn, Vsig10, Vsir,
Vstm2b, Vsx2, Vta1, Vtcn1, Vti1a, Vti1b, Vwa1, Vwa2, Vwa3a, Vwa3b, Vwa5a, Vwa8, Vwc2, Vwc2l, Vwf, Wac, Wapl, Wars1, Wars2, Was, Wasf1, Wasf2, Washc1, Washc2, Washc3,
Washc4, Washc5, Wasl, Wbp1, Wbp11, Wbp1l, Wbp2, Wbp4, Wdcp, Wdfy1, Wdfy2, Wdfy3, Wdfy4, Wdhd1, Wdpcp, Wdr1, Wdr11, Wdr12, Wdr13, Wdr17, Wdr18, Wdr19, Wdr24, Wdr25, Wdr26,
Wdr3, Wdr31, Wdr33, Wdr35, Wdr36, Wdr37, Wdr38, Wdr4, Wdr41, Wdr43, Wdr44, Wdr45, Wdr45b, Wdr46, Wdr47, Wdr48, Wdr5, Wdr53, Wdr54, Wdr55, Wdr59, Wdr5b, Wdr6, Wdr62, Wdr7,
Wdr70, Wdr73, Wdr74, Wdr75, Wdr76, Wdr77, Wdr81, Wdr82, Wdr83, Wdr83os, Wdr89, Wdr90, Wdr91, Wdr93, Wdr95, Wdsub1, Wdtc1, Wee1, Wfdc10, Wfdc17, Wfdc2, Wfdc3, Wfikkn2, Wfs1, Whamm,
Whr1, Whrn, Wif1, Wipf1, Wipf2, Wipf3, Wipi1, Wipi2, Wiz, Wls, Wnk1, Wnk2, Wnk4, Wnt1, Wnt10b, Wnt11, Wnt16, Wnt5a, Wnt5b, Wnt6, Wnt7a, Wnt7b, Wnt8a, Wnt9a, Wnt9b,
Wrap53, Wrap73, Wrn, Wrnip1, Wsb1, Wsb2, Wscd1, Wscd2, Wtap, Wtip, Wwc1, Wwc2, Wwox, Wwp1, Wwp2, Wwtr1, Xab2, Xaf1, Xbp1, Xdh, Xiap, Xk, Xkr5, Xkr6, Xkr8,
Xndc1, Xntrpc, Xpa, Xpc, Xpnpep1, Xpnpep2, Xpnpep3, Xpo1, Xpo4, Xpo5, Xpo6, Xpo7, Xpot, Xpr1, Xrcc1, Xrcc2, Xrcc3, Xrcc4, Xrcc5, Xrcc6, Xrn1, Xrn2, Xrra1, Xtbd1, Xxylt1,
Xylt1, Xylt2, Yae1d1, Yaf2, Yap1, Yars1, Yars2, Ybx1, Ybx3, Ydjc, Yeats2, Yeats4, Yes1, Yif1a, Yif1b, Yipf1, Yipf2, Yipf3, Yipf4, Yipf5, Yipf6, Yipf7, Yjefn3, Yju2, Yju2b,
Ykt6, Ylpm1, Yme1l1, Ypel1, Ypel3, Ypel5, Yrdc, Ythdc1, Ythdf1, Ythdf2, Ythdf3, Ywhab, Ywhae, Ywhag, Ywhah, Ywhaq, Ywhaz, Yy1, Yy2, Zbed3, Zbed4, Zbed6, Zbp1, Zbtb1, Zbtb10,
Zbtb11, Zbtb12, Zbtb14, Zbtb16, Zbtb17, Zbtb18, Zbtb2, Zbtb20, Zbtb21, Zbtb22, Zbtb24, Zbtb25, Zbtb26, Zbtb3, Zbtb33, Zbtb34, Zbtb35, Zbtb37, Zbtb38, Zbtb39, Zbtb4, Zbtb40, Zbtb41, Zbtb42, Zbtb43,
Zbtb44, Zbtb45, Zbtb46, Zbtb47, Zbtb48, Zbtb49, Zbtb5, Zbtb6, Zbtb7a, Zbtb7b, Zbtb7c, Zbtb8os, Zbtb9, Zc2hc1a, Zc2hc1c, Zc3h10, Zc3h11a, Zc3h12a, Zc3h12b, Zc3h12c, Zc3h12d, Zc3h13, Zc3h14, Zc3h15, Zc3h18,
Zc3h3, Zc3h4, Zc3h6, Zc3h7a, Zc3h8, Zc3hav1, Zc3hav1l, Zc3hc1, Zc4h2, Zcchc10, Zcchc14, Zcchc17, Zcchc18, Zcchc2, Zcchc24, Zcchc3, Zcchc4, Zcchc7, Zcchc8, Zcchc9, Zcrb1, Zcwpw1, Zdbf2, Zdhhc12, Zdhhc13,
Zdhhc14, Zdhhc15, Zdhhc16, Zdhhc17, Zdhhc18, Zdhhc2, Zdhhc20, Zdhhc21, Zdhhc23, Zdhhc24, Zdhhc3, Zdhhc4, Zdhhc5, Zdhhc6, Zdhhc7, Zdhhc9, Zeb1, Zeb2, Zer1, Zfand1, Zfand2a, Zfand2b, Zfand3, Zfand4, Zfand5,
Zfand6, Zfas1, Zfat, Zfc3h1, Zfhx2, Zfhx3, Zfp1, Zfp1003, Zfp1006, Zfp101, Zfp105, Zfp106, Zfp11, Zfp110, Zfp111, Zfp112, Zfp113, Zfp114, Zfp119a, Zfp119b, Zfp12, Zfp120, Zfp128, Zfp13, Zfp141,
Zfp142, Zfp143, Zfp146, Zfp148, Zfp157, Zfp160, Zfp169, Zfp174, Zfp180, Zfp184, Zfp185, Zfp189, Zfp2, Zfp202, Zfp207, Zfp212, Zfp213, Zfp217, Zfp219, Zfp229, Zfp235, Zfp236, Zfp239, Zfp24, Zfp248,
Zfp251, Zfp26, Zfp260, Zfp263, Zfp266, Zfp267, Zfp27, Zfp273, Zfp275, Zfp276, Zfp277, Zfp28, Zfp280b, Zfp280c, Zfp280d, Zfp281, Zfp282, Zfp286, Zfp287, Zfp292, Zfp296, Zfp30, Zfp316, Zfp318, Zfp319,
Zfp322a, Zfp324, Zfp326, Zfp329, Zfp334, Zfp335, Zfp341, Zfp346, Zfp35, Zfp354a, Zfp354b, Zfp354c, Zfp358, Zfp36, Zfp362, Zfp365, Zfp367, Zfp369, Zfp36l1, Zfp36l2, Zfp37, Zfp382, Zfp383, Zfp384, Zfp385a,
Zfp385c, Zfp386, Zfp39, Zfp395, Zfp397, Zfp398, Zfp40, Zfp407, Zfp408, Zfp41, Zfp410, Zfp414, Zfp418, Zfp420, Zfp422, Zfp423, Zfp426, Zfp428, Zfp429, Zfp438, Zfp444, Zfp446, Zfp449, Zfp451, Zfp454,
Zfp456, Zfp457, Zfp458, Zfp459, Zfp46, Zfp462, Zfp467, Zfp472, Zfp473, Zfp493, Zfp503, Zfp507, Zfp51, Zfp511, Zfp512, Zfp512b, Zfp513, Zfp516, Zfp518a, Zfp518b, Zfp52, Zfp521, Zfp523, Zfp524, Zfp526,
Zfp532, Zfp536, Zfp54, Zfp541, Zfp551, Zfp553, Zfp558, Zfp560, Zfp563, Zfp566, Zfp568, Zfp574, Zfp575, Zfp579, Zfp58, Zfp580, Zfp583, Zfp592, Zfp593, Zfp595, Zfp597, Zfp598, Zfp599, Zfp60, Zfp605,
Zfp606, Zfp607b, Zfp608, Zfp609, Zfp61, Zfp617, Zfp619, Zfp62, Zfp622, Zfp623, Zfp628, Zfp629, Zfp637, Zfp638, Zfp639, Zfp64, Zfp644, Zfp646, Zfp65, Zfp652, Zfp653, Zfp655, Zfp658, Zfp661, Zfp664,
Zfp667, Zfp668, Zfp672, Zfp677, Zfp68, Zfp687, Zfp688, Zfp69, Zfp691, Zfp692, Zfp696, Zfp697, Zfp7, Zfp703, Zfp704, Zfp706, Zfp707, Zfp708, Zfp709, Zfp710, Zfp712, Zfp715, Zfp719, Zfp729a, Zfp738,
Zfp74, Zfp740, Zfp746, Zfp747, Zfp747l1, Zfp748, Zfp750, Zfp760, Zfp763, Zfp764, Zfp764l1, Zfp768, Zfp770, Zfp771, Zfp775, Zfp777, Zfp784, Zfp786, Zfp787, Zfp788, Zfp790, Zfp791, Zfp799, Zfp800, Zfp804a,
Zfp809, Zfp81, Zfp810, Zfp819, Zfp82, Zfp821, Zfp825, Zfp827, Zfp830, Zfp839, Zfp84, Zfp846, Zfp850, Zfp865, Zfp866, Zfp867, Zfp868, Zfp87, Zfp871, Zfp874a, Zfp874b, Zfp879, Zfp882, Zfp9, Zfp90,
Zfp91, Zfp93, Zfp932, Zfp933, Zfp935, Zfp936, Zfp938, Zfp94, Zfp940, Zfp941, Zfp942, Zfp943, Zfp945, Zfp946, Zfp948, Zfp949, Zfp950, Zfp952, Zfp953, Zfp954, Zfp956, Zfp958, Zfp959, Zfp960, Zfp961,
Zfp963, Zfp971, Zfp974, Zfp975, Zfp976, Zfp977, Zfp988, Zfp994, Zfp995, Zfp998, Zfpl1, Zfpm1, Zfpm2, Zfr, Zfr2, Zfx, Zfyve1, Zfyve16, Zfyve19, Zfyve21, Zfyve26, Zfyve27, Zfyve28, Zfyve9, Zgpat,
Zgrf1, Zhx1, Zhx2, Zhx3, Zic1, Zic3, Zic4, Zic5, Zim1, Zkscan1, Zkscan14, Zkscan16, Zkscan17, Zkscan2, Zkscan3, Zkscan4, Zkscan5, Zkscan6, Zkscan8, Zmat1, Zmat2, Zmat3, Zmat4, Zmat5, Zmiz1,
Zmiz2, Zmpste24, Zmym1, Zmym2, Zmym3, Zmym4, Zmym5, Zmym6, Zmynd12, Zmynd15, Zmynd19, Zmynd8, Znfx1, Zng1, Znhit1, Znhit2, Znhit3, Znhit6, Znrd2, Znrf1, Znrf2, Znrf3, Zpbp2, Zpld2, Zpr1,
Zranb1, Zranb2, Zranb3, Zrsr2, Zrsr2-ps1, Zscan10, Zscan12, Zscan2, Zscan21, Zscan22, Zscan25, Zscan26, Zscan29, Zswim1, Zswim3, Zswim4, Zswim5, Zswim6, Zswim7, Zswim8, Zswim9, Zup1, Zw10, Zwilch, Zwint,
Zxdc, Zyg11a, Zyg11b, Zyx, Zzef1, Zzz3
